French Canadian Leigh disease
Rattus norvegicus, Rat Genome Database disease ontology annotations

A cytochrome-c oxidase deficiency disease characterized by metabolic and/or neurological crises, chronic hyperlactataemia, hypotonia, ataxia, mild facial dysmorphism, delayed development and development of lesions in the brainstem and basal ganglia that has material basis in homozygous or compound heterozygous mutations in LRPPRC on 2p21.

Identifier: DOID:0111180
Synonyms: CONGENITAL LACTIC ACIDOSIS, SAGUENAY-LAC-SAINT-JEAN TYPE; Cox deficiency, French Canadian type; COX deficiency, Saguenay Lac Saint Jean type; cytochrome c oxidase deficiency, French Canadian type; Leigh syndrome, French Canadian type; Leigh syndrome, Saguenay Lac Saint Jean type
Parent terms: is a Leigh disease
Evidence codes: ISO sequence orthology

Genes annotated directly (2):
- Lrpprc (leucine-rich pentatricopeptide repeat containing): ISO from OMIM; ISO from CTD PMID:12529507; ISO from ClinVar PMID:12529507
- Surf1 (SURF1, cytochrome c oxidase assembly factor): ISO from CTD PMID:16326995
